# nucleotidyltransferase activity

Organism: Candida tropicalis MYA-3404
Source: Gene Ontology annotations
Aspect: molecular function
Evidence codes: IEA electronic annotation

Catalysis of the transfer of a nucleotidyl group from one compound (donor) to another (acceptor).

Genes annotated directly: enables, IEA (13):
CTRG_00060, CTRG_01044, CTRG_03903, CTRG_04536, CTRG_05298, CTRG_06236, GCD6, MUQ1, PCT1, PRI2, PSA2, UAP1, UGP1

Further genes annotated to more specific terms (49):
APA2, CDS1, CGT1, CTRG_00281, CTRG_00585, CTRG_00812, CTRG_00871, CTRG_01168, CTRG_01737, CTRG_02363, CTRG_02847, CTRG_03281, CTRG_03283, CTRG_03566, CTRG_03853, CTRG_04155, CTRG_04456, CTRG_04517, CTRG_04853, CTRG_05047, CTRG_05088, CTRG_05399, CTRG_06108, DCR1, DPB2,
EST3, GAL7, HYS2, MET3, POL1, POL2, POL3, POL32, POL5, REV3, RPA12, RPA135, RPB4, RPB7, RPC10, RPC11, RPC19, RPC40, RPC53, RPO21, RPO26, RPO41, TERT, THG1

Identifier: GO:0016779
Parent terms: is a transferase activity, transferring phosphorus-containing groups
Child terms with annotated genes: DNA polymerase activity (15); adenylyltransferase activity (3); cytidylyltransferase activity (2); guanylyltransferase activity (2); uridylyltransferase activity (3); RNA polymerase activity (29)
